chromosomal region (GO:0098687)
Caenorhabditis elegans, WormEnrichr library Coexpression Predicted GO Cellular Component 2018

Set type: genes predicted for the term from their co-expression with genes already linked to it

Genes (72):
- ani-1 (Anillin-like protein 1)
- apc-1 (Anaphase-promoting complex subunit 1)
- apc-17 (Anaphase-promoting complex subunit 1)
- aspm-1 (Calponin-homology (CH) domain-containing protein)
- bmk-1 (Kinesin-like protein)
- brc-1 (Breast cancer type 1 susceptibility protein homolog;RING-type E3 ubiquitin transferase BRCA1)
- capg-1 (Condensin complex subunit capg-1)
- ced-9 (Apoptosis regulator ced-9)
- clk-2 (Telomere length regulation protein clk-2)
- clsp-1 (Claspin)
- cyk-4 (Rac GTPase-activating protein 1)
- dcr-1 (Death-promoting deoxyribonuclease)
- dna-2 (DNA replication ATP-dependent helicase/nuclease DNA2)
- dog-1 (Helicase ATP-binding domain-containing protein)
- emb-5 (Suppressor of Ty 6 homolog)
- fcd-2 (FANCD2)
- glp-1 (glp-1/Notch intracellular domain)
- gon-4 (GON-4-like protein)
- hcp-1 (HoloCentric chromosome binding Protein)
- hcp-4 (HoloCentric chromosome binding Protein)
- hcp-6 (Condensin-2 complex subunit hcp-6)
- him-1 (Structural maintenance of chromosomes protein 1)
- icp-1 (Inner centromere protein ARK-binding domain-containing protein)
- isw-1 (Chromatin-remodeling complex ATPase chain isw-1)
- klp-18 (Kinesin motor domain-containing protein)
- klp-19 (Kinesin-like protein klp-19)
- knl-2 (Kinetochore null protein 2)
- let-418 (Protein let-418)
- lex-1 (Tat-binding homolog 7)
- lin-54 (CRC domain-containing protein;Protein lin-54)
- mel-28 (Protein mel-28)
- mes-4 (Histone-lysine N-methyltransferase mes-4)
- mre-11 (Double-strand break repair protein mre-11)
- msh-5 (MutS protein homolog 5)
- mut-7 (Exonuclease mut-7)
- nmy-2 (Myosin-11)
- nop-1 (Pseudocleavage protein nop-1)
- npp-10 (Nuclear pore complex protein Nup98)
- orc-1 (Origin recognition complex subunit 1)
- pig-1 (Maternal embryonic leucine zipper kinase)
- plk-1 (Serine/threonine-protein kinase plk-1)
- pola-1 (DNA polymerase)
- pold-1 (DNA polymerase delta catalytic subunit)
- pole-1 (DNA polymerase epsilon catalytic subunit)
- pqn-59 (Prion-like (glutamine/asparagine-rich) domain bearing protein pqn-59)
- rad-50 (DNA repair protein rad-50;Zinc-hook domain-containing protein)
- rga-3 (Rho-GAP domain-containing protein)
- rha-1 (ATP-dependent RNA helicase A;RNA helicase)
- rrf-3 (RNA-directed RNA polymerase)
- rsa-2 (Regulator of spindle assembly protein 2)
- rtel-1 (Regulator of telomere elongation helicase 1 homolog)
- scc-1 (Sister chromatid cohesion protein 1)
- scc-3 (Cohesin subunit scc-3)
- sep-1 (Separin homolog sep-1)
- sftb-1 (Splicing factor 3B subunit 1 domain-containing protein)
- sin-3 (Paired amphipathic helix protein sin-3)
- smc-3 (Structural maintenance of chromosomes protein 3)
- smc-4 (Structural maintenance of chromosomes protein 4)
- smc-6 (Structural maintenance of chromosomes protein 6 homolog smc-6)
- snrp-200 (U5 small nuclear ribonucleoprotein 200 kDa helicase)
- snu-66 (SNU66/SART1 family protein)
- spd-1 (Protein regulator of cytokinesis 1)
- spdl-1 (Spindly-like protein spdl-1)
- spr-5 (Lysine-specific histone demethylase 1)
- tim-1 (Protein timeless homolog)
- top-2 (DNA topoisomerase 2 top-2)
- trr-1 (Transcription-associated protein 1)
- ubr-5 (E3 ubiquitin-protein ligase UBR5)
- wapl-1 (WAPL domain-containing protein;Wings apart-like protein homolog 1)
- wdr-5.3 (WD repeat-containing protein wdr-5.3)
- wee-1.3 (Membrane-associated tyrosine- and threonine-specific cdc2-inhibitory kinase wee-1.3)
- zyg-9 (Zygote defective protein 9)
